Relations of Homo sapiens KHK in curated interaction databases, through Pathway Commons

KHK interacts with AGL (BioGRID) [PMID 26344197]; AP2S1 (BioGRID) [PMID 17353931]; APPBP2 (IntAct/BioGRID) [PMID 32296183]; ARRB1 (IntAct/BioGRID) [PMID 17353931]; CD2BP2 (IntAct/BioGRID) [PMID 17353931]; CDK5RAP3 (IntAct/BioGRID) [PMID 17353931]; COPS5 (IntAct/BioGRID) [PMID 21145461]; CST8 (BioGRID) [PMID 33961781]; CUEDC2 (IntAct/BioGRID) [PMID 28514442, 33961781]; DCAF15 (BioGRID) [PMID 31452512]; DEDD (IntAct/BioGRID) [PMID 17353931]; DNAJB14 (IntAct/BioGRID) [PMID 28514442, 33961781]; GLB1 (IntAct/BioGRID) [PMID 28514442, 33961781]; GLP1R (BioGRID) [PMID 28597972]; ILK (IntAct) [PMID 17353931]; LCN1 (IntAct/BioGRID) [PMID 17353931]; LHX2 (IntAct/BioGRID) [PMID 32296183]; LHX9 (IntAct/BioGRID) [PMID 25416956, 25910212]; LYZ (IntAct/BioGRID) [PMID 17353931]; MAX (BIND) [PMID 12808131]; MYC (BIND) [PMID 12808131]; NPEPL1 (BioGRID) [PMID 26344197]; PRPS1 (IntAct/DIP) [PMID 27088854]; RANBP3 (BioGRID) [PMID 17353931]; RNPS1 (IntAct/BioGRID) [PMID 17353931].
KHK interacts with SNRPB (IntAct/BioGRID) [PMID 17353931]; SPG21 (BioGRID) [PMID 33961781]; SULT1C4 (BioGRID) [PMID 26344197]; UGP2 (BioGRID) [PMID 26344197].